Gene set: TG(20:1(11Z)/20:2n6/18:2(9Z,12Z))
Species: Homo sapiens
Database: Harmonizome dataset HMDB Metabolites of Enzymes
Link: http://www.hmdb.ca/metabolites/HMDB50627
Set type: metabolite
Association: protein-metabolite associations by manual literature curation
Measurement: association by literature curation

Genes (34):
- APOA1 (apolipoprotein A1)
- APOA4 (apolipoprotein A4)
- APOA5 (apolipoprotein A5)
- APOB (apolipoprotein B)
- APOC3 (apolipoprotein C3)
- APOE (apolipoprotein E)
- CD36 (CD36 molecule (CD36 blood group))
- CEL (carboxyl ester lipase)
- CES1 (carboxylesterase 1)
- CETP (cholesteryl ester transfer protein)
- CPT1A (carnitine palmitoyltransferase 1A)
- CPT1B (carnitine palmitoyltransferase 1B)
- CPT2 (carnitine palmitoyltransferase 2)
- DGAT1 (diacylglycerol O-acyltransferase 1)
- DGAT2 (diacylglycerol O-acyltransferase 2)
- LIPA (lipase A, lysosomal acid type)
- LIPC (lipase C, hepatic type)
- LIPE (lipase E, hormone sensitive type)
- LIPF (lipase F, gastric type)
- LIPG (lipase G, endothelial type)
- LPL (lipoprotein lipase)
- MGLL (monoglyceride lipase)
- MOGAT1 (monoacylglycerol O-acyltransferase 1)
- MOGAT2 (monoacylglycerol O-acyltransferase 2)
- MOGAT3 (monoacylglycerol O-acyltransferase 3)
- MTTP (microsomal triglyceride transfer protein)
- P4HB (prolyl 4-hydroxylase subunit beta)
- PLB1 (phospholipase B1)
- PNLIP (pancreatic lipase)
- PNLIPRP1 (pancreatic lipase related protein 1)
- PNLIPRP2 (pancreatic lipase related protein 2 (gene/pseudogene))
- PNPLA3 (patatin like domain 3, 1-acylglycerol-3-phosphate O-acyltransferase)
- PNPLA4 (patatin like domain 4, phospholipase and triacylglycerol lipase)
- SLC27A1 (solute carrier family 27 member 1)
